GO Biological Process Annotations 2025
Organism: Homo sapiens
Source: Harmonizome
curated annotations of genes with biological processes

macrophage proliferation: CLU, CX3CL1, TREM2
  The expansion of a macrophage population by cell division. (Gene Ontology, GO_0061517)
stem cell fate commitment: WNT8A
kidney smooth muscle tissue development: OSR1, PRKD2
  The process whose specific outcome is the progression of smooth muscle in the kidney over time, from its formation to the mature structure. (Gene Ontology, GO_0072194)
regulation of circadian sleep/wake cycle: ADRB1, CD200R1, FXR1, NR1D1, PER3, PTGDS
  Any process that modulates the frequency, rate or extent of the circadian sleep/wake cycle. (Gene Ontology, GO_0042749)
N-terminal peptidyl-aspartic acid acetylation: NAA20, NAA80
immunoglobulin V(D)J recombination: CYREN, LIG4, NHEJ1, PRKDC, TCF7L1, XRCC4
  The process in which immunoglobulin gene segments are recombined within a single locus utilizing the conserved heptamer and nonomer recombination signal sequences (RSS). For immunoglobulin heavy chains V, D, and J gene segments are joined, and for immunoglobulin light chains V and J gene segments are joined. (Gene Ontology, GO_0033152)
positive regulation of saliva secretion: MINDY4, PPP3CA
  Any process that activates or increases the frequency, rate or extent of the regulated release of saliva. (Gene Ontology, GO_0046878)
endodermal-mesodermal cell signaling: BMP2, POU5F1
heme A biosynthetic process: COX10, COX15
  The chemical reactions and pathways resulting in the formation of heme a, a derivative of heme found in cytochrome aa3. (Gene Ontology, GO_0006784)
cellular response to sodium arsenite: DAXX, HNRNPA1, HSF1, MAPK13, ZC3H12A
mitochondrial inner membrane fusion: MED12
C-terminal protein lipidation: ATG16L1, IRGM
  The covalent attachment of a lipid group to the carboxy terminus of a protein. (Gene Ontology, GO_0006501)
negative regulation of endothelial cell development: S1PR3, VEGFA
  Any process that stops, prevents or reduces the frequency, rate or extent of endothelial cell development. (Gene Ontology, GO_1901551)
alditol catabolic process: TKFC, TPI1
  The chemical reactions and pathways resulting in the breakdown of alditols, any polyhydric alcohol derived from the acyclic form of a monosaccharide by reduction of its aldehyde or keto group to an alcoholic group. (Gene Ontology, GO_0019405)
regulation of cytokine activity: GREM2, IL10, NOG
  Any process that modulates the rate, frequency or extent of the activity of a molecule that controls the survival, growth, differentiation and effector function of tissues and cells. (Gene Ontology, GO_0060300)
urothelial cell proliferation: FGF10
  The multiplication or reproduction of urothelial cells, resulting in the expansion of a cell population. Urothelial cells make up a layer of transitional epithelium in the wall of the bladder, ureter, and renal pelvis, external to the lamina propria. (Gene Ontology, GO_0050674)
positive regulation of eosinophil degranulation: F2RL1, STX4
  Any process that activates or increases the frequency, rate or extent of eosinophil degranulation. (Gene Ontology, GO_0043311)
positive regulation of protein folding: GRN, POFUT2
glucosylceramide biosynthetic process: FA2H, UGCG
  The chemical reactions and pathways resulting in the formation of glucosylceramides, any compound formed by the replacement of the glycosidic hydroxyl group of a cyclic form of glucose by a ceramide group. (Gene Ontology, GO_0006679)
positive regulation of cellular defense response: IL33
cerebellar granule cell differentiation: CBLN1, GRID2, KNDC1, NRXN1, OPHN1, PROX1
  The process in which neuroblasts acquire specialized structural and/or functional features that characterize the mature cerebellar granule cell. Differentiation includes the processes involved in commitment of a neuroblast to a granule cell fate. A granule cell is a glutamatergic interneuron found in the cerebellar cortex. (Gene Ontology, GO_0021707)
purine ribonucleoside bisphosphate biosynthetic process: PAPSS1, PAPSS2
  The chemical reactions and pathways resulting in the formation of a purine ribonucleoside bisphosphate, a compound consisting of a purine base linked to a ribose sugar esterified with one phosphate group attached to each of two different hydroxyl groups on the sugar. (Gene Ontology, GO_0034036)
response to cytochalasin B: POTEF
glomerular epithelial cell differentiation: BASP1, CD24, KLF15, PROM1, PTPRU, WT1
  The process in which a relatively unspecialized cell acquires specialized features of a glomerular epithelial cell. Glomerular epithelial cells are specialized epithelial cells that form part of the glomerulus; there are two types, glomerular parietal epithelial cells and glomerular visceral epithelial cells. (Gene Ontology, GO_0072311)
plasma lipoprotein particle oxidation: PLA2G7
  The modification of a lipoprotein by oxidation of one or more amino acids or the lipid group, occurring in the blood plasma. (Gene Ontology, GO_0034441)
pole plasm assembly: PLD6, TDRD1, TDRD5, TDRD6, TDRD7, TDRKH
flavonoid catabolic process: LCT
deoxyribonucleoside monophosphate catabolic process: DNPH1
  The chemical reactions and pathways resulting in the breakdown of a deoxyribonucleoside monophosphate, a compound consisting of a nucleobase linked to a deoxyribose sugar esterified with phosphate on the sugar. (Gene Ontology, GO_0009159)
glycosyl compound biosynthetic process: LCMT2, TYW2, TYW1, TYW1B, TYW3, TYW5
  The chemical reactions and pathways resulting in the formation of glycosyl compound. (Gene Ontology, GO_1901659)
positive regulation of trophectodermal cell proliferation: IGF1
